Gene set: PMC8270686-Table 14.XLSX-Table C GO Comp 4 ET EM-Table GO ETEM Down 1632
Species: Homo sapiens
Database: Enrichr library Rummagene signatures
Study: PMC8270686
Set type: gene sets mined from supplementary tables of open-access papers
Resource: https://rummagene.com/

Labelled down (1471):
ACTC1, FSD1, SPTB, BEST1, HIF3A, MYO18A, GSTA1, CAV2, REM2, CPB2, CDH12, PDZD4, RAMP2, RFX4, TSC2, ITIH2, GOLGA4, MAP6, SSTR2, BBC3, BCL7A, RASGRP1, PARVA, DAAM1, NENF,
NEUROD1, CELF5, SIM1, GXYLT2, CGB2, ARG1, ACSL4, HYAL1, HOXD13, TMTC2, GNA13, ZNF683, PCDHGA5, BLOC1S1, PSMF1, TMEFF2, SOST, PDE4B, GARIN4, SETBP1, ISYNA1, SLC6A20, CLSTN2, PAX7, HELZ,
MEF2D, TRAPPC1, PCDH18, EGR1, CUX2, DTX3, ENOX2, DPYSL4, SPTBN4, H1-0, ADH1A, SORBS3, SLC38A4, SULT2A1, BAZ2A, HIC1, DLX2, SMLR1, UGT2B10, CROCC, RHBDD1, COPE, ERI3, CAMSAP1, GPM6A,
SOAT2, TP53, PPP1R17, VAC14, CTXN1, HMCN1, RBMS3, AFF2, IGF1R, DICER1, ZKSCAN8, CORIN, SHB, CSGALNACT2, FNBP4, SOX1, AIMP2, GTF3A, POU3F2, SNAPC2, AKAP9, COL3A1, NOTCH3, COL9A3, PPP1R1A,
IAH1, KLC4, TTYH1, ASIC4, KCNT2, ARX, ADH1B, FST, ARL4C, PRELP, UBAP2L, MICAL1, SPTA1, LMF1, NAPA, CRIPT, NPEPL1, VAPA, HSD17B2, NTRK1, EFNA5, MT1X, HOXC4, PCGF2, IHH,
ANGPTL8, FLNA, RPL14, NSD3, SOBP, SERPINA6, SLC2A14, ZIC4, ANGPTL3, CA2, PAPPA2, GPSM3, AGT, H3-3A, CDH6, FAM222B, CELF2, FLRT2, PCSK9, CLIP3, NHSL1, INHBA, CBFA2T2, ARID1A, GSTM2,
CTNND1, SRGAP3, CTNND2, LRRTM2, EFNB2, HRG, AKAP12, DYNC1LI1, ADGRB3, SLC16A7, ACSS2, TBX5, HES6, ZNF462, ST8SIA2, B3GAT2, NCAM1, GREM2, CELF4, STAR, TRA2A, TMCC1, CACNG8, PDE4A, EXOC4,
CDX2, DCC, MLF2, HOXA7, MATN4, DPYSL5, AUTS2, DCT, RMND5B, DDA1, TNRC6A, CHST8, MVD, BRD4, MCL1, SEPTIN3, CRYGD, ACLY, ARID5B, CPED1, BAG6, SIX3, C8A, STAT5B, ZFHX3,
RECK, TRIM71, PHF21B, MSMO1, MED12L, EIF4B, PIK3R3, TRPS1, PAX6, PRKRA, PLPPR2, UGT2B28, CEPT1, RANBP3, TMEM119, IGFBP4, MPP2, PPT2, COL12A1, HOXD4, CLASP1, VSTM2L, PODXL2, VAV2, ATG2B,
DDX3Y, ADD2, FZD10, PFKFB3, NBAS, GPR19, DGKH, DRAXIN, FMO1, SLC4A1, ZYX, EPS15L1, IGLON5, IGSF10, LRRFIP2, PCDH19, VPS37A, RAPGEF2, KERA, EML4, NOP16, APOC4, CGB5, IMMP2L, UCHL1,
KMT5A, SRSF3, CALCOCO1, ECM1, DMTN, HPX, SFRP5, RARG, CAMK2G, HROB, CRYBA1, NCS1, CCNI, BBLN, HAPLN1, VGLL2, HMGCS2, HIP1R, VMP1, NPR2, AGRN, ATAT1, KCNJ6, MORN1, SNRPE,
ADGRV1, CENPT, KDM2A, NUP160, MSI1, COL5A1, WTAP, SNX27, HCFC1, C2, ELAVL1, CR1, DGLUCY, UGT2B7, SC5D, FAT3, STRN4, GIGYF1, CYP3A5, TMCO6, TANC1, WSB1, GPI, NTN1, ST18,
UBR4, SMARCD1, GRM3, PTPRS, LTK, EEF1D, NLGN2, ONECUT3, PCDHGA12, SLC25A16, H2BC5, HHIP, EPYC, COPG2, CR1L, CKB, REEP1, MAB21L1, TRIP10, COXFA4L2, SYT2, ADH4, L3MBTL1, DMWD, UBE2I,
LEF1, GRIK2, IGF2BP1, BCL11A, AFDN, RPLP2, ATP9A, ALX1, MYL7, GAD1, FABP1, GFI1B, TNNT2, NFE2, POLQ, CASTOR3P, LOXL3, ARF3, PCBP2, RPS6KL1, TNMD, GATA1, RFLNA, TOX3, KNG1,
CFL1, RCE1, PSMB7, NR1H4, CGB7, NBEAL1, NCAN, KCNS1, SLC26A6, RFTN2, DKK1, FIBIN, APOB, VRTN, CHD7, ZNF644, ENTPD5, GSTA3, NHP2, CYP11A1, LGR5, SLC4A5, AKR1C1, YBEY, MPPED2,
LOX, ITGBL1, SCRN1, QSER1, NPRL3, DOCK4, CAMK2N1, CLASP2, PCDHGB5, UBA1, RASAL2, ACVR2B, PITX1, ILDR2, MNX1, LIPC, PCGF3, TCF7L2, OSBP2, FKBP8, MIA, SEZ6L, PNPLA2, OSM, KIF5A,
HIPK2, ZFHX4, HPSE2, RBM33, CRIM1, TMEM214, ELAVL4, RBMX, SLC38A3, HOXA11, MBOAT2, BBOF1, TMEM59L, PDZRN4, PDLIM7, PCDHGA6, KLHL28, NUMA1, YIF1B, GABBR2, PPFIA2, MID1IP1, HMGA1, HP1BP3, MTA1,
LIX1, SOX3, TRIM28, NKTR, UBE2B, NDST3, PKM, PTPRK, DYNC2I1, PRR14, DTX4, GREB1L, SATB1, ATAD2B, DDX39B, TSHZ3, TTYH2, SERPINA7, ISL2, LSAMP, SMURF1, SLC7A5, TMEM163, ZNF277, F5,
HMGCS1, LILRB1, GAP43, CALM1, EVI5L, TCF15, GDI1, AMDHD1, TBX15, TRIM10, CPN1, TMEM131L, MKI67, XPO7, ZNF880, ARHGEF7, KLF16, AKR1E2, SHISA7, PCDHGB6, LIPE, SYT6, TAC1, TNRC18, SYT4,
USP24, EPG5, ADAMTS10, SF3B1, PTH1R, PIGG, CORO2B, GLI1, STMN2, LY6E, ZIC2, RFESD, SH2B2, APOC2, ZBTB20, PDK3, ALDH1A2, GPSM2, IL34, TFAP2A, PERM1, RAB3IL1, NKD2, TLE4, NKX3-2,
CBL, GJB2, HGF, ABCB1, DHRS3, RHCE, FGA, RPL38, PTBP1, TNPO2, SAMD4B, TFAP2B, PMEL, HOXA5, SIGLEC14, LILRB5, BNC1, SLC1A2, C3, SLC2A2, RALYL, SPSB4, DLL1, NHLH2, OTP,
MAB21L2, SPTBN2, PCYT1B, BNC2, BMPR1B, YME1L1, RPS4X, LARP1, MAPT, SCUBE3, BACH1, SOX5, AKT3, ANAPC2, LRRC4B, RTL8A, ZNF358, DUSP8, ITGA4, SLC30A10, COL1A2, TEAD2, HOXB7, SRRM4, RPL37AP8,
BTBD2, MAP3K12, MAP4K4, GRIA2, COL26A1, BRSK1, LENG8, LRRC49, MARCKS, SEBOX, ACTL6B, TAFA5, SIX2, RNF123, SCARF2, DHCR7, GYPB, FRMD4A, DDX12P, BRK1, SPTAN1, CRYGC, UGT2B11, GRIA3, GPR173,
TMEM121B, CUX1, TTR, FGB, ART4, CTSK, CCDC177, ARHGEF10, TRIM2, TFR2, EPHA5, LILRA3, PPM1E, ELMO2, NRG1, SIX1, ACAP1, HOXA1, IL1A, FOXC1, LHX9, SEC22B, DCAF15, ROR1, ALDH8A1,
UGT2B4, CFB, CRYM, NEB, EBF2, NDST4, LARP4B, DNAH3, CIART, CGB3, KCNH2, RUNDC3B, EBP, HOXC10, RUNX1T1, PLPPR1, CNTROB, TDO2, PDS5B, BRSK2, KIDINS220, UBXN6, UBE3B, SERPINA10, LILRB2,
MAP2, CLINT1, CRYGS, XPO5, GYPE, ENO2, MEIS1, ALKAL2, ZNF646, MRPL38, SOX11, NUCB1, GBX2, SRSF4, PCDHGA4, FIZ1, WBP11, SLC2A3, ELOVL6, WWP2, PLG, LRCH4, BRD3, HMX1, SLC6A9,
CNOT3, SLC25A37, CRYBB1, ALAS2, GRIA1, KCNK10, NTF3, TMEM259, ITPRIP, GDAP2, ATP7A, KDM5D, JAKMIP2, NFIA, CNTN3, HOXA13, NOP53, LHX2, TMEM132C, RC3H2, ORM1, COL6A1, FOXA3, FXYD2, BANF1,
COL24A1, MAPK8IP2, USP33, LILRA6, NSG1, PROC, NCOA1, SEZ6L2, RICTOR, CNN3, KIRREL2, SV2C, SMC1A, VWA5B2, APOM, MKX, FZD3, MEGF10, RPS11, DDX11L8, RIPOR2, TRIM29, AMBP, HNRNPD, GLI2,
AFF3, PDE4DIP, APCDD1, SLC6A5, TERF2, VAMP2, USP7, RGMB, RHD, INHBB, FGFBP3, PTPRO, DMRT2, CBX4, SCAF1, RAB3C, TWIST1, LILRA1, ZEB1, SHOX2, TNIK, TCERG1, NLGN1, FXYD7, PRPH,
DUSP9, ZIC1, EPHX1, CNIH2, RIT1, GTPBP2, CNGB1, MAOB, THSD7A, MIS18A, CDH18, RHAG, HOXD11, RAD23B, KLF12, SLIT2, PRRX1, HDLBP, SBK1, GPC6, SALL4, F2, SERTAD4, CDK14, IGFBPL1,
GNG8, DLGAP4, ITGA5, SETSIP, GSTM5, FAXC, HES5, SPP1, MACF1, GRIK5, HSD17B14, FABP7, GALNT5, ATCAY, PTPN5, GALNT10, EPHB3, TMEM151B, MAPRE3, CRYBA4, PCDHGB8P, SELENOP, ELAVL3, MACROH2A2, PGGT1B,
AK4P3, C1QTNF3, RPL27A, NREP, TUBB2B, RGMA, PSMB4, FGG, IGF2, PKLR, IBSP, ENC1, RSKR, GABRP, DGAT2, GC, OLIG3, UBE2QL1, AGO2, FOXF2, HSPD1, HOXB9, CRYBA2, CEP350, CARM1,
HKDC1, HNRNPUL1, PRKAR1B, JUN, PAK3, KLF1, C5, ZDHHC17, WNT6, ONECUT2, CTU2, DCX, H2AC19, HOXD10, H2AC18, FGFR2, APC2, PMF1, APOH, RGS2, CHL1, ACTR1A, PCBP4, NCALD, POU2F2,
IQGAP3, EMP3, ZNF292, GTPBP1, IRX5, FSCN1, LMTK3, SCAPER, CHD3, NF1, SP5, NMNAT2, EDIL3, MYH6, SLC37A2, AP1M1, SLC38A9, RBM14, AHSP, PHYHIPL, OGA, CALR, ITIH1, NOTCH1, LDLR,
U2SURP, HS3ST3A1, RPL23A, GADD45B, ATXN7, CDK16, HOXC6, RBFOX1, OAF, CRLF1, PIP4K2A, AKR1C4, EN2, ARID2, FOLR1, APOE, HEMGN, FGF14, SCD, AAAS, ELAVL2, TAF9B, CTNNA2, BCAT1, RTL8B,
MACROH2A1, AMER2, PMF1-BGLAP, BAMBI, CXCL14, NEXMIF, RAVER1, RAB3GAP2, SREBF2, ADD1, TSPAN32, TBX18, FGFR1, POU3F3, CRYAA, PGAP1, GATA4, ZNF775, ATF3, ELP2, UBTF, PPP1CB, IK, ALCAM, CCDC124,
COL9A2, AKR1C3, NDUFA2, FN1, GART, MDGA1, TUG1, PEG10, KIF23, N4BP2L2, KIF21B, GBGT1, COL11A2, PCDHGB2, GNG3, PKNOX2, PARD6A, HECTD4, CPS1, PCDHGA11, UNC79, ZNF618, SERPINF2, BHLHE40, RASL10B,
SCN2A, PCDHGA7, PDGFRA, KLB, CYP3A43, DDX54, DMRTA2, B4GALNT4, CDH4, LILRA4, HIPK1, USP34, PNMA2, SLC32A1, POU3F1, NEFM, SPRED3, CACNG4, ARHGEF2, CLU, HOXC9, CD4, SSC5D, CNOT1, HBZ,
CAMKV, AP2A1, ADM, KHDC4, LHX1, ASTN1, YWHAE, SLC17A2, SERPINA1, CNR1, DACH1, SOX9, TCF4, SLC6A15, ALB, HOXA9, RRAD, NR2F2, LMNA, ELN, EBF1, MRC2, MRPL52, APOC3, SRGAP2,
KLK15, MTTP, NNAT, INSIG1, DCHS1, EFNA3, KCTD13, FBN2, CMIP, WIPF3, SYT1, MGA, ROCK1, ADH1C, MBNL2, TCF3, LRRC28, SCUBE1, CPT1C, SIN3B, EPN1, SCAF4, SLC13A5, FAP, ERBB4,
RAB11FIP3, HOXB6, COL9A1, MAPK8IP3, CSF3R, BMP1, ADAMTS19, SHD, LIMD2, KLF7, GNB1, CCP110, SLCO5A1, RBM6, COCH, MYT1L, HEY1, WIF1, ABCA5, RPS27L, PGM2L1, NKAIN1, IRX2, FKBP3, SYT11,
DDR2, NUCKS1, AKR1C2, PRODH2, SOS1, FASN, ITGA11, CNTN2, TLCD3B, DLX5, PAX3, PTPRZ1, NDUFV1, EPHA7, AHSG, COL1A1, HDAC9, CNTNAP2, PANX3, JARID2, TENT2, MT2A, CHST11, COX5B, PCDHGB7,
MAZ, EGFR, SMARCC2, DST, PKD1, PBXIP1, NUAK1, DPF3, AMPH, RAP1GDS1, PCDHGC4, MLXIPL, RBFOX2, WDR62, CYB5R3, PLEC, TFRC, COL11A1, UBE2J2, BLVRB, PLEKHG5, CEP68, TFG, H2BC11, ACACB,
CSRNP2, HNRNPH1, LIN28B, ARHGAP33, JAM3, NCOA2, UGT2B17, GSTA2, HMBS, MOSPD3, PSIP1, ARHGDIA, PRICKLE1, LRP1, CDC42BPA, SH3GLB2, CLDN11, PRDM13, NDNF, GRAMD1A, APOA1, TGFB2, HOXB5, METTL9, NAV1,
AQP2, ANGPTL2, REXO1, SLIT1, PDZD2, SERPINC1, TGFBR1, PRRX2, GAS2, ATP2A2, HOXB2, ITGB7, NGF, GSTM1, SMYD5, ATP1A3, SLC1A5, CHD8, GRB10, LSS, UGT2B15, SET, SPSB1, NPTX2, NME7,
EBF3, TNNI1, SHMT2, PELI1, CRABP1, SPDEF, COL2A1, ASXL1, RPS10, APOA2, TPBG, ZSWIM6, CS, CCDC184, NEUROG2, XKR6, CA14, GDAP1L1, MTCL2, EIF4G2, SMARCB1, MT-ND2, INO80B, PPP1R15A, OPHN1,
DLC1, AKAP6, BCL2L1, FADS1, SCN3A, PAH, MSX2, SCNN1A, CYP19A1, SMOX, EYA1, NPPA, XKR4, PCMTD2, ACAN, ATF7, TUBB3, CELSR3, ATP6V0E1, ANK1, SHISA3, WNK2, GSK3B, LMO2, SERPINA5,
BIRC5, DPYSL2, NT5DC2, TNRC6B, YIPF2, USP9X, NKD1, FDFT1, RTN1, ATP8A2, CNN2, WNT7B, NR2E1, LRCH1, ABCB4, GYPA, PCDHGB4, FGF9, AFP, TXN, ZER1, ASGR2, H2AX, CARMIL1, HOXC8,
DCTN1, ANKRD13B, CREB5, SQLE, CCND2, RBP4, MGARP, AK4, ALDOB, CCDC3, OTX2, PTPN14, ADGRL3, SERPINF1, PAX2, PCDH10, CDC42, EN1, PPP1R9A, PPP2R1A, TONSL, MAP1A, PRAF2, EGFL8, MSX1,
SINHCAF, PDLIM4, NAMPT, SLC4A7, NKAIN3, FOXC2, PPP1R12B, MARCHF6, SLC6A1, ESS2, SETD5, KIFAP3, SLITRK6, PCDHGA2, RPS27, SLC2A1, NPAS3, A1CF, POU4F1, ZNF609, APLP1, FYN, LSM4, DDX11, PRSS33,
SEZ6, TMEM97, SLC35D4, KLHL29, VCAN, CLCN7, NXPH1, CAPN6, DMXL2, PPP1R11, MEX3A, RTL8C, ZNF536, TACR1, CDH11, NIPSNAP1, FEZF2, KCNH8, RPRM, AGFG1, RWDD2B, TENT5A, NEUROD6, RARA, NEFL,
ALDH6A1, ALDOC, RPS19, TGFB1, LYPD6, SLC29A1, CPEB3, UGP2, CERKL, TM4SF5, COL6A2, CYP26A1, ETV5, ENAH, MED12, VTN, HECW1, HOXA10, KLHDC3, GSTA5, TMTC1, ASPDH, FOXP1, KMT2A, SFTPC,
PMP22, ARNT, SH3BGRL3, NHLH1, ATXN2L, SLC20A1, NSG2, FUT7, CBX5, ZNF275, WIZ, CLIP2, CADPS, LIN7A, B3GAT1, IRX1, PHACTR3, POU4F2, WNT11, EIF3F, PAQR9, AGO1, PRKCSH, SLC7A8, PCSK1,
SALL3, FOXP2, SEMA3A, FOXO3, KREMEN2, BHLHE22, HAL, RAB3A, HS3ST3B1, SLC4A2, ANKRD10, WNT3, ADCYAP1, GRIN2D, RBM14-RBM4, RUSC1, MDM4, FGFR3, MYL10, TSPAN11, SESTD1, FOXG1, PCOLCE, KDM6B, GRK2,
AP2M1, LILRA2, MID1, HBE1, KANK2, PCDHGA8, SERPINB9, CRMP1, TAGLN3, RPL37A, NOG, PALM, BTF3L4, SERPIND1, SOX4, SRGAP1, KDM7A, ARHGEF1, MYH3, SRSF11, SOX6, CLMP, CGB1, EPB42, DPF1,
PCNX4, PNPLA6, XBP1, GALNT2, PNPLA3, KEL, AZIN1, ARID3B, ZFHX2, UNC13A, ETV6, KIF5C, KCNC3, QKI, TPP1, HCN3, COPA, INA, EDN1, ABI2, SPATS2L, RDH13, PAK5, TPM1, CGB8,
ICAM4, REC8, PEA15, PCDHGA9, SIGLEC5, TUBB2A, PSME3, H3-5, AKR1D1, RIMS3, MAP1B, PDZK1P1, PCDHGC3, PEX2, PCGF1, PLK1, COL27A1, CUL7, APPL2, RHBDL3, AMBN, LAD1, ZNF638, PCDHGB1, EMX2,
CIZ1, PDK1, ANP32E, ITIH3, SPINK1, PDZK1, RIMS1, FTCD, PITX2, RAB2A, SLC1A6, KMT2D, ZIC3, TF, TM4SF4, LHB, GDF2, CSTPP1, ARRB2, DYRK1B, SLC17A6, DHCR24, CADM1, DAB2, ORM2,
SLC4A8, WDR1, FURIN, DNAJB5, LHFPL4, CASTOR2, NECTIN2, NHS, SEMA6A, UBE2Z, MRPS15, JUND, SNCAIP, KIF1B, USP5, NLGN3, ALX3, UCP2, APOC1, PCIF1, XPO1
